GO term: positive regulation of transcription of Notch receptor target
Species: Xenopus tropicalis
Database: Gene Ontology annotations
Description: The activation of transcription of specific genes as a result of Notch signaling, mediated by the Notch intracellular domain.
Identifier: GO:0007221
Parent terms: is a positive regulation of transcription by RNA polymerase II; part of Notch signaling pathway
Aspect: biological process
Evidence codes: IBA biological aspect of ancestor; IEA electronic annotation

Genes annotated directly (5):
- b3gnt3 (UDP-GlcNAc:betaGal beta-1,3-N-acetylglucosaminyltransferase 3, gene 1): involved in, IBA
- maml1 (mastermind like transcriptional coactivator 1): acts upstream of or within, IEA | involved in, IBA
- maml2 (mastermind like transcriptional coactivator 2): acts upstream of or within, IEA
- maml3 (mastermind like transcriptional coactivator 3): acts upstream of or within, IEA | involved in, IBA
- rbpj (recombination signal binding protein for immunoglobulin kappa J region): acts upstream of or within, IEA
